Gene list: CD320
Species: Homo sapiens
Database: Harmonizome dataset Pathway Commons Protein-Protein Interactions
Description: CD320 molecule. This gene encodes the transcobalamin receptor that is expressed at the cell surface. It mediates the cellular uptake of transcobalamin bound cobalamin (vitamin B12), and is involved in B-cell proliferation and immunoglobulin secretion. Mutations in this gene are associated with methylmalonic aciduria. Alternatively spliced transcript variants encoding different isoforms have been found for this gene.[provided by RefSeq, Jan 2011] (NCBI Entrez Gene Database, 51293)
Link: http://www.ncbi.nlm.nih.gov/gene/51293
Set type: interacting protein
Association: protein-protein associations from low-throughput or high-throughput protein-protein interaction data
Measurement: association by data aggregation

Genes (5):
NRF1, PRDX2, RBL1, UBC, UBL4A
